Transcription factor: THAP4 (THAP domain containing 4)
Species: Homo sapiens
Database: ChEA3 tissue library, liver
Content: genes co-expressed with the factor in samples of this tissue

Co-expressed genes (300):
SAC3D1, ADISSP, ATIC, MRPL38, IMP4, MRPS34, MRPS26, YDJC, MRPL4, MRPL12, PTGES2, POP7, DCTPP1, PPP4C, PRELID1, PSMB5, GADD45GIP1, MZT2A, IDH3B, EMC8, SDHAF1, ECE2, MLST8, MPG, MCAT,
APRT, SGTA, SARS2, CCDC137, NCLN, DOHH, NAA10, SLX9, NDUFS8, TUSC2, PUSL1, MRPL52, GSS, NUDC, ITPA, GRWD1, FAM174C, C1QBP, WDR18, SNRPB, OXLD1, MRPL10, RPUSD1, TXNL4A, ETV4,
RRP9, AAMP, MRPL11, SMARCB1, PSMD8, PGLS, TRIM47, CCDC51, BRMS1, SCAND1, MZT2B, LYPLA2, ALG1, NPM3, PRMT1, UBL7, MRGBP, RALY, SF3B5, NME1, DMAC2, MRPS7, NCBP2AS2, ZNF668, CYC1,
NT5C, TBCB, RUVBL2, URM1, EIPR1, RPLP1, NOL7, TIMM13, SLC39A4, SNU13, AURKAIP1, YIF1A, NT5C3B, SP5, MRPL43, CHMP1A, CLTA, TSR3, STK25, ANKRD54, IPO4, RBCK1, SRM, KPTN, RPP21,
ZNF428, NANS, METTL26, EIF3K, NDUFAB1, PDF, IDH3G, ZNF581, MRPL28, MRPS18A, MPV17L2, COX5A, HM13, NAXE, TRMT61A, FDXR, MVB12A, RABGGTA, C11orf98, COMMD5, MRPS24, DPH2, B3GAT3, CHLSN, PHPT1,
CHCHD2, NAGPA, SSNA1, GTPBP3, FERMT1, HSPBP1, NHP2, ZFPL1, FDX2, LSM4, EIF4EBP1, UQCC3, MALSU1, TMEM177, DTYMK, CCDC124, ERI3, RAB5IF, FARSA, CIAO2B, PSMA7, PDCD2L, CLPP, GNB1L, ALKBH4,
PPP1CA, TBL3, TOMM22, PYCR1, OGFOD3, REXO4, EXOSC4, AIFM3, ACD, MRM1, MRPS12, COX5B, RBM42, PEX10, PTRHD1, TMEM147, TMEM198, ACOT8, ELOB, HGH1, MRPL2, PDCD5, MIF, ANKRD39, PYCR3,
FBXL15, EDEM2, EMC6, MRPL14, WDR46, MICOS13, AIMP2, MDH2, ANO7, RPS5, MRPS16, SLC61A1, PRPF6, SNRPC, MCRS1, ALG3, NEDD8, PIGU, SURF2, AAR2, DPP3, C19orf25, C19orf53, TMEM115, FAU,
NOA1, NDUFA11, BOP1, ARF5, MYDGF, LSM2, HIGD2A, PSMG3, TMUB1, UQCC2, LSM10, COMTD1, CTU2, ATP5MF, NSMF, GEMIN7, CSNK2B, CIAPIN1, BABAM1, SNRPA, MAD2L2, VPS25, THAP7, NOC4L, TUFM,
ABT1, RPUSD2, BYSL, DDA1, IFRD2, RNF220, DDX49, NELFE, TTLL12, NDUFAF8, SLC25A1, MON1A, EIF3G, GFUS, TOMM34, SNRNP25, SIRT6, EPOP, LSM7, NDUFA13, THOC6, LYRM4, NOB1, NXT1, COPE,
NABP2, ATP5F1D, COX4I1, GIPC1, DNPEP, NSDHL, TMEM101, TRAPPC2L, POLR2E, NDUFS3, PHETA1, SLC2A6, MRPL9, NUDT16L1, TRAP1, NDUFB10, COASY, BCAP31, RFXANK, CLTB, TMEM161A, SLC25A11, RPS19BP1, SPR, MED19,
ZNF524, RPS19, TRMT112, CD320, ADRM1, PSMC5, AKT1S1, SCAMP3, COA4, TMEM201, SOX12, PIN1, PYM1, SLC52A2, SLC35B2, MANBAL, MIIP, HDDC3, NDUFS6, MRPS11, NOSIP, PRXL2B, TMEM222, NDUFA8, UBIAD1
